Kinase: PRKCB (protein kinase C beta)
Species: Homo sapiens
Database: KEA3, Cheng.KSIN library
Content: kinase-substrate interactions compiled by Cheng and colleagues

Substrates (36):
- AKT1 (AKT serine/threonine kinase 1)
- ANXA1 (annexin A1)
- ANXA2 (annexin A2)
- ATF2 (activating transcription factor 2)
- C5AR1 (complement C5a receptor 1)
- CFLAR (CASP8 and FADD like apoptosis regulator)
- CHAT (choline O-acetyltransferase)
- DAB2 (DAB adaptor protein 2)
- EPB41 (erythrocyte membrane protein band 4.1)
- FUS (FUS DNA/RNA binding protein)
- GHRL (ghrelin and obestatin prepropeptide)
- GSK3A (glycogen synthase kinase 3 alpha)
- GSK3B (glycogen synthase kinase 3 beta)
- IBTK (inhibitor of Bruton tyrosine kinase)
- ILF3 (interleukin enhancer binding factor 3)
- IRS1 (insulin receptor substrate 1)
- ITGB2 (integrin subunit beta 2)
- JADE1 (jade family PHD finger 1)
- KCNC4 (potassium voltage-gated channel subfamily C member 4)
- KIR3DL1 (killer cell immunoglobulin like receptor, three Ig domains and long cytoplasmic tail 1)
- LMNB1 (lamin B1)
- MAPT (microtubule associated protein tau)
- MSX2 (msh homeobox 2)
- NCF1 (neutrophil cytosolic factor 1)
- NOX5 (NADPH oxidase 5)
- ORAI1 (ORAI calcium release-activated calcium modulator 1)
- PPARA (peroxisome proliferator activated receptor alpha)
- PTPN11 (protein tyrosine phosphatase non-receptor type 11)
- RAB11A (RAB11A, member RAS oncogene family)
- RPS6KB2 (ribosomal protein S6 kinase B2)
- STMN1 (stathmin 1)
- SYT6 (synaptotagmin 6)
- TP73 (tumor protein p73)
- TRPV6 (transient receptor potential cation channel subfamily V member 6)
- TYR (tyrosinase)
- UHMK1 (U2AF homology motif kinase 1)
